# BNC2

Organism: Homo sapiens
Source: miEAA, miRTarBase mature

microRNAs (60):
hsa-miR-1264 hsa-miR-16-5p hsa-miR-17-3p hsa-miR-185-5p hsa-miR-223-5p hsa-miR-2278 hsa-miR-26b-5p hsa-miR-297 hsa-miR-3074-5p hsa-miR-3136-5p hsa-miR-3175 hsa-miR-3183 hsa-miR-329-3p hsa-miR-362-3p hsa-miR-3691-3p hsa-miR-3908 hsa-miR-3973 hsa-miR-410-3p hsa-miR-4287 hsa-miR-4306 hsa-miR-4315 hsa-miR-4439 hsa-miR-4499 hsa-miR-4513 hsa-miR-455-5p
hsa-miR-4644 hsa-miR-4666b hsa-miR-4685-3p hsa-miR-4713-5p hsa-miR-4723-3p hsa-miR-510-3p hsa-miR-513c-5p hsa-miR-514b-5p hsa-miR-516a-5p hsa-miR-520g-3p hsa-miR-520h hsa-miR-545-5p hsa-miR-561-3p hsa-miR-567 hsa-miR-568 hsa-miR-574-5p hsa-miR-629-3p hsa-miR-6510-5p hsa-miR-6731-5p hsa-miR-6740-3p hsa-miR-6758-5p hsa-miR-6769b-3p hsa-miR-6855-3p hsa-miR-6856-5p hsa-miR-6857-3p
hsa-miR-6867-3p hsa-miR-6867-5p hsa-miR-7113-3p hsa-miR-7152-5p hsa-miR-8064 hsa-miR-8085 hsa-miR-8485 hsa-miR-873-3p hsa-miR-892a hsa-miR-942-5p
